# interstrand cross-link repair (GO:0036297)

Organism: Drosophila melanogaster
Source: FlyEnrichr library GO Biological Process 2018
Set type: genes annotated to a Gene Ontology biological process

Genes (9):
- spel1 (spellchecker1)
- Mnn1 (Menin 1)
- Snm1 (Snm1)
- PolQ (DNA polymerase theta)
- Xpac (Xeroderma pigmentosum group A-like)
- Msh6 (Msh6)
- Fancd2 (Fancd2)
- mus312 (mutagen-sensitive 312)
- mei-9 (meiotic 9)
